GO term: positive regulation of toll-like receptor 9 signaling pathway
Species: Mus musculus
Database: Gene Ontology annotations
Description: Any process that activates or increases the frequency, rate, or extent of toll-like receptor 9 signaling pathway.
Identifier: GO:0034165
Synonyms: positive regulation of TLR9 signaling pathway; positive regulation of toll-like receptor 9 signalling pathway
Parent terms: is a regulation of toll-like receptor 9 signaling pathway; is a positive regulation of pattern recognition receptor signaling pathway; is a positive regulation of intracellular signal transduction
Regulates: positively regulates toll-like receptor 9 signaling pathway
Aspect: biological process
Evidence codes: IDA direct assay; IEA electronic annotation; IMP mutant phenotype; ISO sequence orthology; ISS sequence or structural similarity

Genes annotated directly (10):
- Tlr9 (toll-like receptor 9): involved in, IMP PMID:18931679
- Treml4 (triggering receptor expressed on myeloid cells-like 4): involved in, IMP PMID:25848864
- Ptpn22 (protein tyrosine phosphatase, non-receptor type 22 (lymphoid)): involved in, IMP (occurs in myeloid dendritic cell) PMID:23871208
- Adcy7 (adenylate cyclase 7): involved in, IDA PMID:40419769
- Hmgb1 (high mobility group box 1): involved in, ISS
- Lyn (Lyn proto-oncogene, Src family tyrosine kinase): involved in, ISO
- Rsad2 (radical S-adenosyl methionine domain containing 2): involved in, IMP PMID:21435586
- Slc15a4 (solute carrier family 15, member 4): involved in, IMP PMID:21045126; IMP PMID:21277849; IMP PMID:25238095; IEA; 1 more
- Cd300ld3 (CD300 molecule like family member D3): acts upstream of or within, IDA (positively regulates toll-like receptor 9 signaling pathway) PMID:21940676; IMP (positively regulates toll-like receptor 9 signaling pathway) PMID:21940676
- Rtn4 (reticulon 4): involved in, IMP PMID:25917084

Genes annotated directly: involved in, IEA; ISO (5):
- Tasl (TLR adaptor interacting with endolysosomal SLC15A4)
- Msr1 (macrophage scavenger receptor 1)
- Syk (spleen tyrosine kinase)
- Egfr (epidermal growth factor receptor)
- Zdhhc3 (zinc finger, DHHC domain containing 3)
